Organism: Caenorhabditis elegans
Source: Gene Ontology annotations
Aspect: biological process
Evidence codes: IBA biological aspect of ancestor

Genes annotated directly (1):
- npp-6 (NUP160 middle TPR domain-containing protein): involved in, IBA

GO term: mRNA export from nucleus in response to heat stress
The directed movement of mRNA from the nucleus to the cytoplasm during a heat stimulus, a temperature stimulus above the optimal temperature for the organism; in particular, a process that enables an organism withstand exposure to temperatures that would otherwise lethally impair poly(A)+ mRNA-nucleus export.
Identifier: GO:0031990
Synonyms: mRNA export from cell nucleus during heat stress
Parent terms: is a mRNA export from nucleus; is a cellular response to heat; is a response to nitrogen compound
